Organism: Homo sapiens
Source: Rat Genome Database disease ontology annotations
Evidence codes: IAGP association of genotype and phenotype

Genes annotated directly (1):
- LOXL3 (lysyl oxidase like 3): IAGP from OMIM; IAGP from ClinVar PMID:25741868; IAGP from ClinVar PMID:28492532

Disease: Myopia 28
Early-onset high myopia in the first decade of life. Caused by homozygous or compound heterozygous mutation in the LOXL3 gene on chromosome 2p13.
Identifier: DOID:9004584
Synonyms: myopia 28, autosomal recessive; MYP28
Parent terms: is a myopia
